lansoprazole
Homo sapiens, DSigDB

Evidence: approved drug, ChEMBL activity

Targets (13):
- MAPT (microtubule associated protein tau): Potency 15848.9 nM; Potency 28183.8 nM; Potency 19952.6 nM; Potency 25118.9 nM
- VDR (vitamin D receptor): Potency 44668.4 nM; Potency 25118.9 nM
- EHMT2 (euchromatic histone lysine methyltransferase 2): Potency 281.8 nM; Potency 6701.6 nM; Potency 502.4 nM
- BAZ2B (bromodomain adjacent to zinc finger domain 2B): Potency 35481.3 nM
- PHOSPHO1 (phosphoethanolamine/phosphocholine phosphatase 1): IC50 434.0 nM
- RAB9A (RAB9A, member RAS oncogene family): Potency 3981.1 nM
- CYP3A4 (cytochrome P450 family 3 subfamily A member 4): Potency 25118.9 nM; Potency 15848.9 nM; AC50 15848.9 nM
- KDM4E (lysine demethylase 4E): Potency 14125.4 nM
- NPC1 (NPC intracellular cholesterol transporter 1): Potency 2818.4 nM
- CYP2C19 (cytochrome P450 family 2 subfamily C member 19): Potency 1258.9 nM; Potency 100.0 nM; AC50 100.0 nM
- RGS4 (regulator of G protein signaling 4): Potency 16833.6 nM
- CYP2D6 (cytochrome P450 family 2 subfamily D member 6 (gene/pseudogene)): Potency 31622.8 nM
- ALOX15 (arachidonate 15-lipoxygenase): Potency 25118.9 nM
